Organism: Homo sapiens
Source: singleCellBase
Tissue: NA

Markers, PMID 31348891 (42):
FMO2, TCF21, IL34, TCEAL5, CCL8, MUSK, PTGDS, CFD, COLEC11, TDO2, CCL11, CPEB1, COL6A5, SPOCK1, GGT5, RBMS3-AS3, C1R, CP, C1S, SFTA1P, COL1A2, ADAMDEC1, APOE, CXCL6, MFAP4,
SVEP1, FBLN1, FNDC1, OMG, CCL13, HAPLN1, FABP4, CCL7, ABCA8, DCN, LUM, IGFBP7, LINC01082, GRIA3, VCAM1, AC092652.1, SHISA3

Cell type: F.crypt, NA
Papers: Intra-and Inter-cellular Rewiring of Human Colon during Uicerative Colitis
